Disease: testicular disease
Species: Caenorhabditis elegans
Database: Alliance of Genome Resources disease annotations
Description: Pathological processes of the TESTIS.
Identifier: DOID:2519
Synonyms: disorder of testis; testicular diseases; testicular disorder; testis disorder
Parent terms: is a gonadal disease; is a male reproductive system disease
Child terms with annotated genes: leprosy (11); cryptorchidism (12); spermatic cord torsion (4); orchitis (5); Testicular Neoplasms (12)
Evidence codes: IEA electronic annotation

Associated genes (64):
- cyp-34A8 (CYtochrome P450 family): marker via orthology, IEA based on Cyp2e1 (Rno)
- gst-10 (Glutathione S-transferase P 10;glutathione transferase): implicated via orthology, IEA based on GSTM1 (Hsa)
- Y47G6A.31 (RING-type domain-containing protein): marker via orthology, IEA based on RNF4 (Hsa)
- cyp-35A2 (CYtochrome P450 family): marker via orthology, IEA based on Cyp2e1 (Rno)
- ubh-4 (Ubiquitin carboxyl-terminal hydrolase ubh-4): marker via orthology, IEA based on Uchl5 (Rno)
- F15E6.6 (Xanthine dehydrogenase): implicated via orthology, IEA based on Xdh (Rno)
- ced-9 (Apoptosis regulator ced-9): marker via orthology, IEA based on Bcl2 (Rno)
- cyp-14A5 (CYtochrome P450 family): marker via orthology, IEA based on Cyp2e1 (Rno)
- xdh-1 (xanthine dehydrogenase): implicated via orthology, IEA based on Xdh (Rno)
- ced-3 (Cell death protein 3 subunit p17): marker via orthology, IEA based on Casp3 (Rno)
- cyp-23A1 (CYtochrome P450 family): marker via orthology, IEA based on Cyp2e1 (Rno)
- cyp-14A4 (CYtochrome P450 family): marker via orthology, IEA based on Cyp2e1 (Rno)
- cyp-33C1 (CYtochrome P450 family): marker via orthology, IEA based on Cyp2e1 (Rno)
- cyp-35B3 (CYtochrome P450 family): marker via orthology, IEA based on Cyp2e1 (Rno)
- cyp-33C12 (CYtochrome P450 family): marker via orthology, IEA based on Cyp2e1 (Rno)
- cyp-35D1 (putative cytochrome P450 cyp-35D1): marker via orthology, IEA based on Cyp2e1 (Rno)
- cyp-35A4 (CYtochrome P450 family): marker via orthology, IEA based on Cyp2e1 (Rno)
- par-4 (Serine/threonine-protein kinase par-4): implicated via orthology, IEA based on STK11 (Hsa)
- cyp-14A2 (CYtochrome P450 family): marker via orthology, IEA based on Cyp2e1 (Rno)
- cyp-35A3 (CYtochrome P450 family): marker via orthology, IEA based on Cyp2e1 (Rno)
- cyp-34A6 (CYtochrome P450 family): marker via orthology, IEA based on Cyp2e1 (Rno)
- cyp-33C7 (CYtochrome P450 family): marker via orthology, IEA based on Cyp2e1 (Rno)
- cyp-34A5 (CYtochrome P450 family): marker via orthology, IEA based on Cyp2e1 (Rno)
- daf-9 (3-ketosteroid oxygenase;Cytochrome P450): marker via orthology, IEA based on Cyp2e1 (Rno)
- cyp-33C4 (CYtochrome P450 family): marker via orthology, IEA based on Cyp2e1 (Rno)
- cyp-33C5 (CYtochrome P450 family): marker via orthology, IEA based on Cyp2e1 (Rno)
- cyp-33C6 (CYtochrome P450 family): marker via orthology, IEA based on Cyp2e1 (Rno)
- cyp-33C2 (CYtochrome P450 family): marker via orthology, IEA based on Cyp2e1 (Rno)
- cyp-35B1 (CYtochrome P450 family): marker via orthology, IEA based on Cyp2e1 (Rno)
- cyp-35C1 (CYtochrome P450 family): marker via orthology, IEA based on Cyp2e1 (Rno)
- cyp-34A1 (CYtochrome P450 family): marker via orthology, IEA based on Cyp2e1 (Rno)
- F59F5.3 (Protein kinase domain-containing protein): implicated via orthology, IEA based on KIT (Hsa)
- aco-1 (Cytoplasmic aconitate hydratase): marker via orthology, IEA based on Ireb2 (Rno)
- cyp-33C9 (CYtochrome P450 family): marker via orthology, IEA based on Cyp2e1 (Rno)
- cyp-34A7 (CYtochrome P450 family): marker via orthology, IEA based on Cyp2e1 (Rno)
- sem-4 (Spalt-like protein sem-4): marker via orthology, IEA based on SALL4 (Hsa)
- qui-1 (Protein qui-1): marker via orthology, IEA based on Apaf1 (Rno)
- cyp-33C3 (CYtochrome P450 family): marker via orthology, IEA based on Cyp2e1 (Rno)
- cyp-33A1 (CYtochrome P450 family): marker via orthology, IEA based on Cyp2e1 (Rno)
- pcn-1 (Proliferating cell nuclear antigen): marker via orthology, IEA based on PCNA (Hsa)
- gspd-1 (Glucose-6-phosphate 1-dehydrogenase): marker via orthology, IEA based on G6pd (Rno)
- cyp-33E1 (CYtochrome P450 family): marker via orthology, IEA based on Cyp2e1 (Rno)
- cyp-34A2 (CYtochrome P450 family): marker via orthology, IEA based on Cyp2e1 (Rno)
- gad-3 (putative aldehyde oxidase gad-3): implicated via orthology, IEA based on Xdh (Rno)
- cya-1 (G2/mitotic-specific cyclin-A1): marker via orthology, IEA based on CCNA1 (Hsa)
- cyp-34A10 (CYtochrome P450 family): marker via orthology, IEA based on Cyp2e1 (Rno)
- cyp-35B2 (CYtochrome P450 family): marker via orthology, IEA based on Cyp2e1 (Rno)
- cyd-1 (G1/S-specific cyclin-D): marker via orthology, IEA based on CCND2 (Hsa)
- cyp-33C8 (CYtochrome P450 family): marker via orthology, IEA based on Cyp2e1 (Rno)
- dach-1 (CYtochrome P450 family): marker via orthology, IEA based on Cyp2e1 (Rno)
- cyp-36A1 (putative cytochrome P450 CYP36A1): marker via orthology, IEA based on Cyp2e1 (Rno)
- gsr-1 (Glutathione reductase, mitochondrial): marker via orthology, IEA based on Gsr (Rno)
- cyp-33B1 (CYtochrome P450 family): marker via orthology, IEA based on Cyp2e1 (Rno)
- mpk-1 (Mitogen-activated protein kinase mpk-1): implicated via orthology, IEA based on Mapk1 (Rno), Mapk3 (Rno)
- egl-15 (Myoblast growth factor receptor egl-15;receptor protein-tyrosine kinase): implicated via orthology, IEA based on FGFR3 (Hsa)
- cyp-34A9 (CYtochrome P450 family): marker via orthology, IEA based on Cyp2e1 (Rno)
- agt-1 (Methylated-DNA--protein-cysteine methyltransferase): implicated via orthology, IEA based on MGMT (Hsa)
- cyp-33E2 (CYtochrome P450 family): marker via orthology, IEA based on Cyp2e1 (Rno)
- cyp-35A5 (CYtochrome P450 family): marker via orthology, IEA based on Cyp2e1 (Rno)
- cyp-33C11 (CYtochrome P450 family): marker via orthology, IEA based on Cyp2e1 (Rno)
- cyp-14A1 (CYtochrome P450 family): marker via orthology, IEA based on Cyp2e1 (Rno)
- cyp-35A1 (CYtochrome P450 family): marker via orthology, IEA based on Cyp2e1 (Rno)
- hif-1 (Hypoxia-inducible factor 1;PAS domain-containing protein): marker via orthology, IEA based on Hif1a (Rno)
- gst-23 (Glutathione S-transferase): implicated via orthology, IEA based on GSTM1 (Hsa)

Further genes annotated to more specific terms (40):
- adt-2 (A disintegrin and metalloproteinase with thrombospondin motifs adt-2;Peptidase M12B domain-containing protein)
- alr-1 (Homeobox ARX homolog alr-1)
- anc-1 (Calponin-homology (CH) domain-containing protein;KASH domain-containing protein;Nuclear anchorage protein 1)
- C53D5.5 (Gamma-glutamyltranspeptidase 1)
- ceh-53 (Homeobox domain-containing protein)
- cht-1 (putative endochitinase)
- csp-3 (Non-catalytic caspase homolog csp-3)
- daf-2 (Insulin-like receptor subunit beta;Protein kinase domain-containing protein;receptor protein-tyrosine kinase)
- elt-1 (GATA-type domain-containing protein;Transcription factor elt-1)
- F21G4.1 (Solute carrier organic anion transporter family member)
- F25D1.3 (Interleukin-17)
- F56A4.3 (GST N-terminal domain-containing protein)
- F56A4.4 (GST N-terminal domain-containing protein)
- F56C11.3 (Sulfhydryl oxidase)
- gpx-3 (Glutathione peroxidase 3)
- gpx-4 (Glutathione peroxidase)
- gpx-5 (Glutathione peroxidase)
- gst-1 (Glutathione S-transferase P)
- gst-25 (Glutathione S-transferase)
- gst-41 (glutathione transferase)
- H14N18.4 (Gamma-glutamyltranspeptidase 1)
- haf-7 (HAlF transporter (PGP related))
- haf-8 (HAlF transporter (PGP related))
- hrpf-2 (RRM domain-containing protein)
- hsf-1 (Heat shock transcription factor hsf-1)
- hsp-60 (Chaperonin homolog Hsp-60, mitochondrial;Heat shock protein 60)
- nex-2 (Annexin)
- pink-1 (Serine/threonine-protein kinase pink-1, mitochondrial)
- rbr-2 (Lysine-specific demethylase rbr-2)
- smf-1 (NRAMP-like transporter smf-1)
- smf-2 (NRAMP-like transporter smf-2)
- smf-3 (NRAMP-like transporter smf-3)
- srp-6 (Serpin domain-containing protein)
- srp-7 (Serpin domain-containing protein)
- srp-8 (Serpin domain-containing protein)
- sul-2 (Sulfatase N-terminal domain-containing protein)
- T03D8.6 (Gamma-glutamyltransferase;Gamma-glutamyltranspeptidase 1)
- Y32F6B.1 (Solute carrier organic anion transporter family member)
- Y45G12C.3 (GST N-terminal domain-containing protein)
- Y7A9A.1 (Gamma-glutamyltranspeptidase 1)
